GO term: farnesyl diphosphate metabolic process
Species: Homo sapiens
Database: Gene Ontology annotations
Description: The chemical reactions and pathways involving farnesyl diphosphate, an intermediate in carotenoid, sesquiterpene, squalene and sterol biosynthesis, as well as a substrate in protein farnesylation.
Identifier: GO:0045338
Synonyms: farnesyl diphosphate metabolism
Parent terms: is a phospholipid metabolic process; is a terpenoid metabolic process
Child terms with annotated genes: trans, trans-farnesyl diphosphate biosynthetic process (2); farnesyl diphosphate catabolic process (1)
Aspect: biological process
Evidence codes: IBA biological aspect of ancestor; IEA electronic annotation

Genes annotated directly (1):
- FDFT1 (farnesyl-diphosphate farnesyltransferase 1): involved in, IEA; IBA

Further genes annotated to more specific terms (3):
- GGPS1 (geranylgeranyl diphosphate synthase 1)
- FDPS (farnesyl diphosphate synthase)
- PLPP6 (phospholipid phosphatase 6)
